Gene set: 15591335-GeneList
Species: Homo sapiens
Database: Harmonizome dataset GeneSigDB Published Gene Signatures
Study: PMID:15591335
Link: http://genesigdb.org/genesigdb/signaturedetail.jsp?signatureId=15591335-GeneList
Set type: PubMedID
Association: gene-PubMedID associations by PubMedID of publication reporting gene signature
Measurement: association by data aggregation

Genes (21):
- PGR (progesterone receptor)
- MKI67 (marker of proliferation Ki-67)
- BCL2 (BCL2 apoptosis regulator)
- ACTB (actin beta)
- BAG1 (BAG cochaperone 1)
- MYBL2 (MYB proto-oncogene like 2)
- ESR1 (estrogen receptor 1)
- GUSB (glucuronidase beta)
- GAPDH (glyceraldehyde-3-phosphate dehydrogenase)
- CTSV (cathepsin V)
- SCUBE2 (signal peptide, CUB domain and EGF like domain containing 2)
- RPLP0 (ribosomal protein lateral stalk subunit P0)
- AURKA (aurora kinase A)
- CD68 (CD68 molecule)
- CCNB1 (cyclin B1)
- GRB7 (growth factor receptor bound protein 7)
- ERBB2 (erb-b2 receptor tyrosine kinase 2)
- GSTM1 (glutathione S-transferase mu 1)
- BIRC5 (baculoviral IAP repeat containing 5)
- TFRC (transferrin receptor)
- MMP11 (matrix metallopeptidase 11)
